Organism: Rattus norvegicus
Source: Alliance of Genome Resources disease annotations
Evidence codes: IEA electronic annotation

Associated genes (2):
- Tnfrsf1a (TNF receptor superfamily member 1A): implicated via orthology, IEA based on TNFRSF1A (Hsa)
- Cdc42 (cell division cycle 42): implicated via orthology, IEA based on CDC42 (Hsa)

Further genes annotated to more specific terms (4):
- Mxi1 (MAX interactor 1, dimerization protein)
- Vegfa (vascular endothelial growth factor A)
- Col1a1 (collagen type I alpha 1 chain)
- Pdgfb (platelet derived growth factor subunit B)

Disease: fibrosarcoma
A connective tissue cancer that has material basis in fibrous connective tissue and characterized by the presence of immature proliferating fibroblasts or undifferentiated anaplastic spindle cells in a storiform pattern.
Identifier: DOID:3355
Synonyms: fibrocytic tumor; fibrosarcoma of soft tissue; fibrosarcomas
Parent terms: is a sarcoma; is a connective tissue cancer; is a Fibrous Tissue Neoplasms
Child terms with annotated genes: dermatofibrosarcoma protuberans (2); neurofibrosarcoma (2)
